GO0010839 negative regulation of keratinocyte proliferation
Homo sapiens, miEAA, miRWalk GO mature

microRNAs (26):
hsa-miR-96-5p, hsa-miR-203a-3p, hsa-let-7a-5p, hsa-miR-125b-5p, hsa-miR-27b-3p, hsa-miR-10a-5p, hsa-miR-16-5p, hsa-miR-124-3p, hsa-miR-877-3p, hsa-miR-138-5p, hsa-miR-30c-5p, hsa-miR-205-5p, hsa-miR-182-5p, hsa-miR-423-3p, hsa-miR-30a-5p, hsa-miR-133b, hsa-miR-148b-3p, hsa-miR-545-3p, hsa-miR-1-3p, hsa-miR-181a-5p, hsa-miR-935, hsa-miR-615-3p, hsa-miR-630, hsa-miR-9-5p, hsa-miR-204-5p,
hsa-miR-149-5p
